Organism: Drosophila melanogaster
Source: Alliance of Genome Resources curated wild-type expression

Genes expressed here (1):
- Or43b (Odorant receptor 43b): (adult stage, in situ reporter); (adult stage, in situ reporter) PMID:16139208; 1 more

Structure: adult olfactory receptor neuron Or43b
Adult olfactory receptor neuron (ORN) that expresses Or43b (Benton et al., 2025). Its axon innervates antennal lobe glomerulus VM2, bilaterally (Benton et al., 2025). Its dendrite transduces signals from antennal basiconic sensillum ab8 and it responds to esters and alcohols (Benton et al., 2025). It develops from an Nab precursor (Benton et al., 2025). There are approximately 15-18 of these cells on each side (Grabe et al., 2016; Benton et al., 2025).
Identifier: FBbt:00067050
Synonyms: adult ORN Or43b; odorant receptor neuron Or43b; ORN (Or43b); ORN ab8A; ORN_VM2
Parent terms: is a antennal olfactory receptor neuron of basiconic sensillum; is a bilateral antennal lobe receptor neuron
